chorioretinitis;
Homo sapiens, Harmonizome dataset GAD Gene-Disease Associations

Set type: disease
Association: gene-disease associations curated from genetic association studies
Measurement: genetic association by data aggregation from genome-wide association and other genetic association studies

Genes (9):
- HLA-A (major histocompatibility complex, class I, A)
- HLA-C (major histocompatibility complex, class I, C)
- KIR2DL1 (killer cell immunoglobulin like receptor, two Ig domains and long cytoplasmic tail 1)
- KIR2DS1 (killer cell immunoglobulin like receptor, two Ig domains and short cytoplasmic tail 1)
- KIR2DS2 (killer cell immunoglobulin like receptor, two Ig domains and short cytoplasmic tail 2)
- KIR2DS3 (killer cell immunoglobulin like receptor, two Ig domains and short cytoplasmic tail 3)
- KIR2DS4 (killer cell immunoglobulin like receptor, two Ig domains and short cytoplasmic tail 4 (gene/pseudogene))
- KIR3DL1 (killer cell immunoglobulin like receptor, three Ig domains and long cytoplasmic tail 1)
- KIR3DS1 (killer cell immunoglobulin like receptor, three Ig domains and short cytoplasmic tail 1)
